# PMC3470785-NIHMS377161-supplement-14.pdf-444-TP53RK TP53RK

Organism: Homo sapiens
Source: Enrichr library Rummagene kinases
Set type: gene sets mined from supplementary tables of open-access papers
Resource: https://rummagene.com/

Genes (24):
BMP8A, CBLN3, ZNF562, NRDE2, TMEM92, ZNF266, FBXW2, ERCC4, GMEB1, ATAD2, QSOX2, HCFC2, PACRGL, KSR1, MAP3K2, IKBIP, ZNF561, DCP2, RNF125, SACK1F, ZNF397, RDH13, OSTM1, BMP8B

Study: PMC3470785
